GO term: urea cycle
Species: Danio rerio
Database: Gene Ontology annotations
Description: The sequence of reactions by which arginine is synthesized from ornithine, then cleaved to yield urea and regenerate ornithine. The overall reaction equation is NH3 + CO2 + aspartate + 3 ATP + 2 H2O = urea + fumarate + 2 ADP + 2 phosphate + AMP + diphosphate.
Identifier: GO:0000050
Synonyms: ornithine cycle; urea biosynthesis; urea biosynthetic process
Parent terms: is a biosynthetic process; is a urea metabolic process
Aspect: biological process
Evidence codes: IBA biological aspect of ancestor; IEA electronic annotation; IMP mutant phenotype; ISS sequence or structural similarity

Genes annotated directly (4):
- arg1 (arginase 1): involved in, IBA; IEA
- ass1 (argininosuccinate synthase 1): involved in, ISS; IBA; IEA
- cps1 (carbamoyl-phosphate synthase 1, mitochondrial): acts upstream of or within, IMP PMID:23576614
- otc (ornithine transcarbamylase): involved in, IEA
